Organism: Rattus norvegicus
Source: miEAA, GO Annotations mature

microRNAs (2):
rno-miR-106b-5p, rno-miR-20a-5p

microRNA set: cellular response to hypoxia (GO:0071456)
